GO term: tRNA (adenine(9)-N1)-methyltransferase activity
Species: Macaca mulatta
Database: Gene Ontology annotations
Description: Catalysis of the reaction: adenosine(9) in tRNA + S-adenosyl-L-methionine = H+ + N(1)-methyladenosine(9) in tRNA + S-adenosyl-L-homocysteine.
Identifier: GO:0160106
Synonyms: tRNA (adenine(9)-N(1))-methyltransferase activity; tRNA m(1)A(9)-methyltransferase; tRNA(m(1)G(9)/m(1)A(9))-methyltransferase
Parent terms: is a tRNA (adenine) methyltransferase activity
Aspect: molecular function
Evidence codes: IEA electronic annotation

Genes annotated directly (1):
- TRMT10C (tRNA methyltransferase 10C, mitochondrial RNase P subunit): enables, IEA
